Gene set: Colon RKO BTO:0001890 RKO R1
Species: Homo sapiens
Database: Enrichr library ProteomicsDB 2020
Set type: proteins with high abundance in a cell line or tissue by mass spectrometry
Resource: https://www.proteomicsdb.org/

Genes (330):
AAMP, ABCF2, ABHD10, ABL2, ACAD11, ACCS, ADAT2, AHDC1, AHSA1, AIFM2, AIMP2, AK1, ALDH1B1, ANP32B, ANXA5, APEX1, ARHGAP39, ARL2BP, ARMC10, ASB6, ASNS, ATP5PB, ATP6V0C, BARD1, BCCIP,
BCOR, BIRC2, CALB2, CAND1, CASZ1, CBFA2T2, CBLB, CBX6, CD274, CD63, CD68, CDK17, CHD2, CRAT, CSNK1A1, CSPP1, CTDNEP1, CUTA, CYC1, DCAF16, DCP1A, DDX31, DDX39B, DECR1, DESI1,
DGKE, DHX15, DIMT1, DIS3, DKC1, DOLK, DPM1, DPM3, DTWD1, DYNLT3, EEF1G, EEF2, EIF6, ENO2, EPC1, EPRS1, ERCC2, EVI5, EXOSC3, EXOSC4, FAAP100, FBLL1, FBXO11, FBXO30, FCER1G,
FHL2, FIS1, FKBP11, FOSL1, FUBP3, FXN, GART, GCAT, GCFC2, GDPD1, GET3, GLIPR1, GLRX, GLRX3, GNPDA1, GOLT1B, GOT2, GPN2, GSTO1, GTF2H4, GTF2IRD1, GTF3C5, HACD3, HADHB, HIKESHI,
HMGB2, HMOX1, HPDL, HSD17B12, HSP90AB4P, HSPA4, HSPE1, ILF2, IMPDH1, ITGB8, ITPR3, JUN, KCNK1, KDM6A, KRR1, KRTCAP2, LARP6, LATS1, LMTK2, LPCAT3, LRRC14, LRRK1, LYPLA2, LYST, MACROH2A2,
MAFF, MANSC1, MAP4K5, MAPK8, MARS2, MAST4, MCAT, ME2, MED25, MGST1, MKLN1, MOB2, MRPS17, MRTO4, MSI1, MT-CYB, MTAP, MTPN, MTX3, MYBBP1A, NANP, NAXE, NDEL1, NDUFA1, NDUFAF5,
NDUFC1, NELFB, NIP7, NME2P1, NOC4L, NOP56, NOP58, NRBP1, NSMAF, NSUN2, NTMT1, NUDC, NUDCD1, NUTF2, OCIAD2, OPLAH, OSBPL8, PANK3, PARS2, PDE12, PEX5, PHB2, PHF12, PHF21A, PHLDA1,
PHLDA2, PI4K2A, PKD1, PLXNA2, PMPCA, PNP, POLI, POLK, POLR1F, PON2, POP7, PPAT, PPIP5K1, PPP2R1A, PRDX2, PRDX6, PRMT1, PROCR, PSMB2, PSMB5, PSMD2, PSMD5, PSMF1, PSPH, PTBP1,
PTDSS1, PTPA, RAB3IP, RABEPK, RAC3, RANBP6, RBPJ, RCC1, REST, RGL2, RIN1, RIPK2, ROMO1, RPF2, RPL14, RPL15, RPL18, RPL19, RPL21, RPL22L1, RPL23A, RPL26L1, RPL27A, RPL3, RPL31,
RPL32, RPL35A, RPL5, RPL6, RPL7A, RPL9P8, RPLP0, RPLP1, RPS10, RPS11, RPS20, RPS27, RPS27L, RPS3A, RPS4X, RPS5, RPS7, RRM2B, RRP12, RSAD1, RTTN, RUVBL2, RXRB, S100A16, S100A2,
SAAL1, SARS1, SEC61B, SEC61G, SELENOT, SENP6, SEPTIN3, SESN2, SF3B4, SFR1, SGTA, SHMT2, SIK2, SLC25A32, SLC31A1, SLC38A2, SNU13, SNX14, SNX24, SPNS1, SPR, SPRY4, SREBF2, SRPRB, SSR4,
ST7, STARD13, STBD1, STOML2, STX8, STXBP1, SURF4, SYPL1, TAF9, TBC1D13, TBX3, TFPT, THNSL1, TMEM102, TMEM38B, TMEM68, TMEM70, TMT1B, TNRC18, TNRC6C, TOM1L1, TOMM34, TPCN1, TPD52L2, TPRG1L,
TRERF1, TRIM14, TRMT11, TRMT13, TRMT61A, TRMU, TSEN15, TSEN34, TSEN54, TTC21B, TUFM, UAP1, UBE2L3, UFM1, UGT8, UPP1, USP40, UTP23, UTP25, WDR45, WDSUB1, XYLB, YARS1, YARS2, ZBTB2,
ZBTB25, ZEB1, ZFP36L1, ZFTRAF1, ZHX1
